# TG(22:1(13Z)/20:4(8Z,11Z,14Z,17Z)/20:5(5Z,8Z,11Z,14Z,17Z))

Organism: Homo sapiens
Source: Harmonizome dataset HMDB Metabolites of Enzymes
Set type: metabolite
Association: protein-metabolite associations by manual literature curation
Measurement: association by literature curation

Genes (34):
- PLB1 (phospholipase B1)
- LPL (lipoprotein lipase)
- CPT2 (carnitine palmitoyltransferase 2)
- CETP (cholesteryl ester transfer protein)
- PNLIPRP1 (pancreatic lipase related protein 1)
- LIPE (lipase E, hormone sensitive type)
- PNPLA3 (patatin like domain 3, 1-acylglycerol-3-phosphate O-acyltransferase)
- DGAT1 (diacylglycerol O-acyltransferase 1)
- LIPG (lipase G, endothelial type)
- PNPLA4 (patatin like domain 4, phospholipase and triacylglycerol lipase)
- P4HB (prolyl 4-hydroxylase subunit beta)
- CD36 (CD36 molecule (CD36 blood group))
- PNLIPRP2 (pancreatic lipase related protein 2 (gene/pseudogene))
- DGAT2 (diacylglycerol O-acyltransferase 2)
- APOA4 (apolipoprotein A4)
- APOA1 (apolipoprotein A1)
- APOC3 (apolipoprotein C3)
- CES1 (carboxylesterase 1)
- APOE (apolipoprotein E)
- APOA5 (apolipoprotein A5)
- SLC27A1 (solute carrier family 27 member 1)
- MOGAT3 (monoacylglycerol O-acyltransferase 3)
- CPT1B (carnitine palmitoyltransferase 1B)
- LIPA (lipase A, lysosomal acid type)
- APOB (apolipoprotein B)
- LIPC (lipase C, hepatic type)
- MOGAT2 (monoacylglycerol O-acyltransferase 2)
- MOGAT1 (monoacylglycerol O-acyltransferase 1)
- LIPF (lipase F, gastric type)
- PNLIP (pancreatic lipase)
- CPT1A (carnitine palmitoyltransferase 1A)
- CEL (carboxyl ester lipase)
- MGLL (monoglyceride lipase)
- MTTP (microsomal triglyceride transfer protein)

Link: http://www.hmdb.ca/metabolites/HMDB51846
